Set: ESO-26
Species: Homo sapiens
Database: Enrichr library DepMap WG CRISPR Screens Sanger CellLines 2019
Set type: genes whose CRISPR knockout reduces the fitness of a cancer cell line
Resource: https://depmap.org/

Genes (643):
ABCA4, ABHD15, ABHD17A, ABRAXAS1, ACACA, ACIN1, ACLY, ADAR, ADAT3, ADCK2, ADRM1, AGAP6, AHCY, AHCYL1, AK2, AK4, AMD1, ANKMY2, ANKRD65, ANLN, AP1G1, APC, AQP7, ARF1, ARHGAP11A,
ARID2, ARL11, ARMC9, ARPC3, ASCC3, ASH2L, ATG9A, ATP10A, ATP23, ATP2B1, ATP5F1B, ATP5MGL, ATP5PF, ATP5PO, ATP7A, AVPR1A, BAP1, BDP1, BGLAP, BOLA3, BORA, BRD7, BTF3, BUD13, C16orf90,
C22orf46P, C9orf78, CADM4, CAND1, CASC3, CBLL1, CCDC12, CCDC144A, CCDC144NL, CCDC174, CCDC86, CCND2, CCNL1, CCP110, CD3D, CD46, CD8B, CDCA3, CDCA5, CDK12, CDK16, CDK2, CDK6, CDX2, CDY2B,
CEACAM6, CELSR2, CENATAC, CENPH, CENPT, CEP192, CEP350, CEP85, CFAP20, CFDP1, CFLAR, CH25H, CHCHD1, CHD4, CHIC2, CHKA, CHMP1A, CHMP2B, CHMP5, CHORDC1, CHRNE, CIT, CKS2, CLEC18B, CMC1,
CMTR1, CNN2, CNOT1, CNOT2, CNOT9, CNTN1, CNTN6, COP1, COPS3, COQ2, COX19, COX20, COX6A1, COX6B1, COXFA4, CPSF4, CROCC, CRYGD, CSDE1, CSF3, CTAGE9, CTBP2, CUL1, CWF19L2, CXCL2,
CXXC1, CYCS, DBX2, DCAF15, DCLRE1B, DCTN1, DDX11, DDX3X, DDX42, DDX51, DEFB103B, DEFB115, DET1, DGCR6, DHX30, DHX35, DMRTC1, DNAAF10, DNAJA1, DNAJA4, DNM1L, DNMT1, DPF2, DRD5, DROSHA,
DYNLL2, E4F1, EAF1, EAPP, EBLN1, EDC4, EEF1G, EEF2KMT, EFHD2, EFR3A, EGFR, EIF1AY, EIF2AK4, EIF3H, EIF3K, EIF3L, EIF4B, EIF4E2, EIF4G1, EIF4G2, ENHO, EOLA1, EPOP, ERBB2, ERBB3,
ESYT2, ETFRF1, EXOC1, EXOC7, EXOSC1, EXTL3, FADD, FAF2, FAM167B, FAM168A, FAM86C1P, FASN, FBXO47, FBXO7, FBXW7, FDPS, FECH, FIMP1, FIS1, FOXL1, FRA10AC1, FTSJ3, GAPDH, GAR1, GAREM1,
GFPT1, GIGYF2, GLE1, GLUL, GNG2, GON4L, GOT2, GPATCH1, GPHRA, GPR61, GRHL2, GRK2, GTF2H4, GTF3C3, H2AC12, H2AC7, H2AX, H2AZ1, H2BC12, H3C1, H3C11, H3C15, H4C11, H4C6, HAPLN2,
HEATR5B, HEPN1, HGS, HHIPL1, HIGD1A, HMGB1, HMGB3, HMGN4, HNRNPA1L2, HNRNPCL1, HNRNPM, HOXA9, HUWE1, ICAM5, ICE2, IDI1, IFNL2, IGLON5, IMMT, IMPDH2, INO80B, INTS15, INTS5, IPO7, IPPK,
IQCB1, ISCA1, ISCA2, IST1, ISY1-RAB43, ITGAV, ITM2B, JUP, KANSL1, KAT5, KCNC1, KCNJ9, KDM1A, KDM2A, KDM8, KEAP1, KIF14, KIF20A, KISS1, KLF16, KLF5, KLRC2, KMT2B, KRAS, KRT8,
KRTAP4-6, KRTAP4-9, LANCL3, LARP1, LASP1, LCE2B, LCE3D, LCE5A, LCE6A, LENG1, LENG8, LGALS9, LGALS9C, LMO7DN, LSM10, LY75-CD302, LY9, MAFF, MAGEA12, MAGEA2, MAGED4, MAPRE1, MARCHF5, MAU2, MBD3L3,
MBTD1, MBTPS1, MBTPS2, MCIDAS, MCL1, MCMBP, MCTS1, MED1, MED15, MED19, MED25, MED26, MED29, MED8, METAP1, METTL3, MGAT1, MIS18A, MIS18BP1, MOB4, MPHOSPH6, MPHOSPH8, MRPL17, MRPL47, MRPL50,
MRPL55, MRPL58, MRPS12, MRPS22, MRPS28, MRPS34, MRPS35, MSTO1, MT1B, MTFMT, MTHFD1, MTRF1L, MVD, MYBL2, MYH14, MYL12A, MYL6, MYO1G, NAA25, NAA30, NAA38, NACA, NACA2, NAE1, NAMPT,
NASP, NBAS, NDC1, NDUFA11, NDUFAB1, NDUFB10, NDUFB7, NDUFS2, NDUFS7, NDUFS8, NEK2, NELFA, NELFE, NFE2L3, NFRKB, NFYA, NFYB, NHLRC4, NIPA2, NIPAL2, NMT1, NOC3L, NOC4L, NOL11, NOLC1,
NOP2, NOP53, NOP9, NOSIP, NOTCH2NLA, NPBWR2, NRBF2, NRDC, NSMCE1, NSMCE2, NSMCE3, NSMCE4A, NUDCD3, NUMA1, NUP35, NUPR2, NUTM2F, NXF2, NXT1, OIP5, ORC3, ORC5, OSBP, OTUD1, OTUD5,
OXA1L, P2RY8, PAXBP1, PCM1, PCNP, PCNT, PDCD2, PDSS1, PEAR1, PFAS, PFDN1, PFDN5, PFN1, PGAM1, PGRMC1, PI4KA, PIGY, PIK3C3, PIK3CA, PIK3CG, PIK3R4, PIP5K1A, PLA2G10, PLG, PNISR,
POLR1D, POLR1E, POLR1G, POLR3D, POTEE, PPAN-P2RY11, PPAT, PPIE, PPP1CA, PPP1R15B, PPP2CA, PPP2R3B, PPRC1, PRAC1, PRAMEF22, PRDM10, PRKRA, PRP4K, PRR3, PSMC5, PSMD8, PTMS, PTTG2, PYURF, PZP,
RAB10, RAB7A, RANBP2, RAPGEFL1, RB1CC1, RBM10, RBM28, RBM33, RBSN, REPS1, RFC1, RFK, RGPD2, RIC1, RIF1, RILP, RMI2, RNASEK, RNF103-CHMP3, RNF168, RNF4, RNF40, RPAIN, RPL10, RPL26L1,
RPN2, RPS19BP1, RPS4Y1, RRAGA, RRP36, RSPH9, RSRC2, RTEL1, RTTN, SARS2, SART1, SASS6, SBK1, SCAF1, SCAP, SCARF1, SCGB1C1, SCYL1, SDHB, SDHD, SEC16A, SERBP1, SFSWAP, SFTA2, SGIP1,
SHQ1, SIGLEC8, SINHCAF, SKA3, SLC20A1, SLC25A38, SLC33A1, SLC39A10, SLC4A7, SLC5A3, SLC7A1, SLF2, SMARCA4, SMG7, SMS, SNAP23, SNIP1, SNRPA, SNRPC, SOS1, SPAG5, SPINT2, SPMAP1, SPRR1B, SPRR2G,
SRP14, SRPRB, SSBP1, SSX3, SSX5, STARD7, STIL, STX4, STX5, STXBP3, SUGT1, SUMO2, SUPT4H1, SVBP, SYT15, TACC3, TAF1D, TAF2, TBC1D10B, TBC1D10C, TBCC, TBP, TCEAL3, TCERG1, TFAM,
TFB2M, THAP11, THOC6, TIGD4, TIMM23, TIMM50, TLK2, TMEM258, TOM1L2, TOMM70, TRA2B, TRAF2, TRAPPC13, TRIM28, TRIM49, TRIM61, TRIM72, TRPM7, TSC1, TSC2, TSHB, TTC19, TTF1, TUBB2B, TUBB4B,
TUBG2, UAP1, UBA3, UBA6, UBAP2L, UBC, UBE2N, UBQLN4, UBR5, UGT2B15, UQCR10, UQCRB, UQCRH, UQCRQ, USE1, USP18, USP36, USP7, USP8, USP9X, VARS2, VCF2, VCX2, VPS13D, VPS16,
VPS29, VPS35, VPS4B, VPS50, VPS72, VTI1B, WAC, WAPL, WBP1, WDR24, WDR7, WDR83, XRN1, YAP1, YARS2, YPEL5, YWHAE, YY1, ZC3H13, ZC3H18, ZC3H3, ZFAND5, ZFC3H1, ZFP69, ZFR,
ZMAT2, ZMAT5, ZNF148, ZNF212, ZNF236, ZNF286B, ZNF486, ZNF529, ZNF532, ZNF574, ZNF593, ZNF705D, ZNF705G, ZNF85, ZNHIT1, ZNHIT6, ZSCAN18, ZSWIM4
